Regulator: TRIP4 (thyroid hormone receptor interactor 4)
Species: Homo sapiens
Database: RegNetwork

Targets (16):
- TRIP4 (thyroid hormone receptor interactor 4)
- RXRA (retinoid X receptor alpha)
- RARA (retinoic acid receptor alpha)
- AR (androgen receptor)
- NFKB1 (nuclear factor kappa B subunit 1)
- ASCC3 (activating signal cointegrator 1 complex subunit 3)
- ESR1 (estrogen receptor 1)
- CREBBP (CREB binding lysine acetyltransferase)
- TBP (TATA-box binding protein)
- RELA (RELA proto-oncogene, NF-kB subunit)
- ASCC2 (activating signal cointegrator 1 complex subunit 2)
- NCOA1 (nuclear receptor coactivator 1)
- THRB (thyroid hormone receptor beta)
- GTF2A1 (general transcription factor IIA subunit 1)
- EP300 (EP300 lysine acetyltransferase)
- JUN (Jun proto-oncogene, AP-1 transcription factor subunit)
